mitochondrial DNA depletion syndrome 3
Rattus norvegicus, Rat Genome Database disease ontology annotations

A mitochondrial DNA depletion syndrome that is characterized by onset in infancy of progressive liver failure and neurologic abnormalities, hypoglycemia, and increased lactate in body fluids, and has material basis in autosomal recessive inheritance of homozygous or compound heterozygous mutation in the deoxyguanosine kinase gene on chromosome 2p13.

Identifier: DOID:0080121
Synonyms: mitochondrial DNA depletion syndrome 3 (hepatocerebral type); mitochondrial DNA depletion syndrome 3, hepatocerebral; MTDPS3
Parent terms: is a autosomal recessive disease; is a mitochondrial DNA depletion syndrome; is a hepatic encephalopathy
Evidence codes: IMP mutant phenotype; ISO sequence orthology; ISS sequence or structural similarity

Genes annotated directly (2):
- Mpv17 (mitochondrial inner membrane protein MPV17): ISS from MouseDO
- Dguok (deoxyguanosine kinase): IMP PMID:30404003; ISO from OMIM; ISO from ClinVar PMID:11687800; 1 more
